GO term: neuron projection retraction
Species: Macaca mulatta
Database: Gene Ontology annotations
Description: The organization process which results in the disassembly (either partial or complete) of constituent parts of a neuron projection. A neuron projection is a prolongation or process extending from a nerve cell, e.g. an axon or dendrite.
Identifier: GO:0106028
Synonyms: neuron projection disassembly
Parent terms: is a neuron projection organization
Aspect: biological process
Evidence codes: IEA electronic annotation

Genes annotated directly (1):
- EPHB2 (EPH receptor B2): involved in, IEA
